Organism: Homo sapiens
Source: ChEA3 tissue library, liver
Content: genes co-expressed with the factor in samples of this tissue

Co-expressed genes (300):
POLR1A, PRRC2B, CAMSAP1, GCN1, PFAS, SMCR8, TRRAP, CAD, PRPF8, GATAD2A, HCFC1, NACC2, NCOR2, LARP1, ABL1, PRRC2A, ADCY3, SETD1B, CHD8, PDXK, NACC1, TRIO, RBM15B, ZNF142, POLR2A,
SOCS7, RACK1, GTF3C1, NSD1, HUWE1, RP11-603B24.2, QRICH1, KMT2D, EP400, PTPRS, HERC2, POMK, ZZEF1, NUP188, URB1, DYNC1H1, ARHGAP39, ANKRD52, CBX2, HMGXB3, ZC3H4, RRP1B, RABL6, CHAF1A, UBN1,
MAML1, HDAC4, KPNB1, TCOF1, WNK1, DROSHA, UBAP2L, INCENP, PHF19, RPTOR, SNRNP200, UCK2, HTT, KIF7, EHMT1, UBE4B, MYO10, SMARCA4, USP22, GRIN2D, MECP2, SF3B3, SBNO1, DKC1, KIAA1549,
FGD1, ZNF609, RIMS4, AAK1, SEC16A, BAZ2A, DBF4B, SBF1, AGAP1, INTS1, SPINDOC, IGF1R, GOLGA3, ANKRD11, ZFYVE26, TRIM28, ACACA, NOM1, PCNX3, B3GALNT2, TSSK5P, HEATR6, JPH3, ASXL2, DHX37,
AC090094.1, TNRC18, SRCAP, RCC2, ZNF740, AC004980.7, FOXM1, PITX1, AGO2, NF2, FBXL18, TTL, DMRTA2, NUP205, FLNA, PTBP1, STXBP1, MED12, QSOX2, TRAF3, CDK5R2, GTF3C4, CBX6, ZC3H7B, GBX2,
EIF3B, LMNB2, GNA12, AVPR2, SETD1A, CTC-281F24.5, SOCS5P4, CIZ1, UHRF1, RAD51L3-RFFL, HCN2, GTF2IRD1, ERC1, GATA2, MGAT5B, PRKDC, TMEM250, ANKRD13B, CHD3, PKD1, DNMT1, LRFN4, CCDC93, YBX1, PKD1P6,
SF3A1, NONO, SENP3, GPR156, SIPA1L3, GPR107, AMBRA1, PLEC, NDOR1, ICE1, EFTUD2, AC069368.3, TKT, KRT81, ATXN1L, HOXC6, NLGN3, EIF4G1, PCNT, ITPR1, CCAR1, SHISAL1, POLR3A, KIF13A, CDC42BPB,
DDX23, DNAAF5, KHSRP, CDKN2A, MTCL2, ILF3, NCR3LG1, SART3, TCF20, TWNK, CCNT1, DHX8, HOXC5, DIDO1, SPEN, BRPF1, L1CAM, CLSPN, TLE3, DDX39B, NPM1P14, HASPIN, UBAP2, UBR5, CTD-3138B18.4,
VPS53, CREBBP, AGO1, SRGAP2D, SLC7A5, TET3, PPP1R26, JADE2, CBX5, SETP5, DNAJC5, KLHL11, PRKX, PGAM5, SMARCC1, GEMIN4, MCM3AP, KSR1, SPTAN1, RP11-428O23.1, TATDN2P2, RAVER1, ZNF106, PDGFRB, MYPN,
TLX3, RP11-546B8.6, ADGRL1, NMNAT2, CNOT1, MICALL1, TP53BP1, ZNF324B, ABCC1, BASP1, MYBBP1A, R3HDM1, CELSR3, DHX30, SIX2, PMS2P3, SLC6A6, RNF216, TFAP4, RLIM, RBM15, PLCB3, LHX5, RC3H2, FBXL19,
SIAE, SMARCC2, SAMD4B, ZXDA, DPY19L2P5, ANKLE2, TICRR, NCAPD2, ZMYM2, DIP2B, ANAPC1, HOXC9, DCDC2B, BRWD3, AE000658.25, TOP3A, E2F3, HIF1AN, EIF4HP1, ZMYND19, RP11-46A10.6, QRFP, BLTP2, ZKSCAN5, RAI1,
EEF2, AEBP2, RPL21, ELF4, NCKAP5L, PSMC3IP, FOXL2, CIT, RP11-504G3.4, PIP5K1C, EIF4A2, UBXN7, PRR14L, U2AF2, RP11-551L14.7, YEATS2, LMO1, SAMD15, ANKRD17, RBMX, RPSA, LIMK1, GINS4, ECPAS, STIP1

Transcription factor: FOXK1 (forkhead box K1)
